Organism: Homo sapiens
Source: Blood transcription modules (Li and others, 2014)

Genes (35):
ADGRG1, CDC20, CDCA5, CDCA7, CDK1, CENPK, CENPM, CEP55, CHAC2, CXCR6, DEPDC1B, ENO2, FBXO5, GRAP2, HNRNPLL, IFNG, KIF11, KIF20A, LAG3, MAD2L1, MCM6, MELK, MIR155HG, NDC80, NUF2,
PCLAF, RNF144A, RRM2, TACC3, TOP2A, TYMS, UBE2T, UHRF1, ZEB1, ZNF367

Module: mitotic cell cycle in stimulated CD4 T cells (M4.5)
